Gene set: m2 alar plate
Species: Mus musculus
Database: Enrichr library Allen Brain Atlas
Set type: genes expressed above or below the brain average in a brain structure
Resource: http://www.brain-map.org/

Up-regulated or higher (301):
1700024G13Rik, Abhd15, Acsbg1, Adam20, Adam30, Adgrg6, Ahnak, Ak7, Amn, Angpt4, Angptl4, Ankrd44, Anxa2, Ap1s2, Apoc4, Apoh, Arhgap5, Arsi, Asgr2, Atp13a5, Atp8b3, Atpsckmt, Awat2, B3gnt5, Batf3,
Bfsp1, Bmp2, Bnc2, Btnl9, C10ORF11, C10ORF82, C11ORF94, C12ORF29, C12ORF56, C16ORF70, C16ORF93, C19ORF38, C19ORF40, C1ORF185, C20ORF96, C2ORF40, C2ORF54, C3ar1, C4ORF36, C6ORF118, Ca9, Cad, Catsperb, Catsperg2, Cbfb,
Cbln3, Ccdc121, Ccdc125, Ccdc17, Ccl1, Ccl28, Cd3d, Cd83, Cd93, Cecr2, Cfap184, Cfi, CHST6, Cip2a, Ckmt2, Clcnkb, Cldn7, Cnot6, Col18a1, Col1a1, Col4a6, Commd1, Crls1, Crygd, Csf2ra,
Csrp3, Cubn, Cxcl2, Cxcr5, CXORF23, Cyb5r2, Dhx35, Dkk1, Dmrtb1, Drc11, Dtl, Ednra, Efcab9, Ephb1, Exd1, Fabp4, Fam120c, Fam151b, Fam3b, Fam89a, Fcgrt, Foxd1, Gata4, Gkap1, Gldn,
Gnat1, Gng13, Gpr141, Gpr15, Gpr183, Gpr65, Grap, Grpel2, Gstcd, Gsto2, Gxylt1, Haus6, Heatr5a, Hepacam, HIST2H2BF, Hjurp, Hk3, Hspb3, Ibsp, Icmt, Ifna4, Il24, Il2ra, Invs, Iqcf5,
Irx4, Itih2, Itpr3, Kcnmb2, Kctd19, KIAA0391, KIAA1751, Kitl, Klhdc7a, Knl1, Kremen2, Krt16, Krt39, L3mbtl4, Nrl, Ldlrad3, Lgsn, Lhx1, Lims2, Lipk, Lipm, Lrrc19, Lrrc36, Lrrc43, Ly6g6d,
Lyg1, Lypd6b, Mad2l1, Mad2l1bp, Mageb5, Magee2, Map3k15, Mapkapk3, Med1, Metrn, Mfng, Mgp, Mill2, Mis18bp1, Mmp10, Mmp21, Mmp20, Mmp27, Mpl, Mrc2, Mybph, Myl2, Myo1f, Nbr1, Nek2,
Nek3, Nemp2, Nid1, Nid2, Ninl, Nphs1, Npm3, Nr0b2, Nr2e1, Nr2e3, Nt5c2, Nup35, Nup42, Nxt2, Or13d1, Or4b1, Or4k2, Or51d1, Or8i2, Otud6a, Paqr6, Parp10, Pax5, Pcca, PCDHGB3,
Pcsk6, Pdcl2, Peds1, Pf4, Pfkfb1, Pfn4, Pign, Pla2g4f, Plch1, Plcxd3, Plxdc1, Pnma3, Pou4f2, Pou4f3, Ppil4, Ppil6, Pramel13, Prkag3, Prr16, Ptprm, Rbm39, Rfesd, Rgs9bp, Rhoh, Ripor3,
Rnase10, Rnase11, Rnase12, Rnf111, Rpe65, Rras, Rtkn2, Rwdd2a, S100a13, Scgb3a2, Sema3f, Sema7a, Spic, Serpinh1, Sh3bp2, Shbg, Shroom4, Slc16a3, Slc16a9, Slc18a2, Slc25a43, Slc26a11, Slc26a3, Slc2a2, Slc38a11,
Slc47a1, Slc6a12, Slc6a20b, Slc6a4, Slco4c1, Smpdl3b, Spint1, Stk17b, Stk24, Stk33, Styxl2, Sun3, Sycp1, Taar9, TAS2R4, Tcf7l2, Timp4, Tll1, Tmem129, Tmem212, Tmem64, TRIM6-TRIM34, Trpv6, Ttc16, Ttll10,
Ttn, Txndc2, Txndc8, Ube2e1, Ube2l6, Ugt2a2, Ugt2b5, Upp1, Usp18, Vamp5, Vgll1, Vsig10l, Washc4, Wbp2nl, Wdsub1, Wnt3a, Wnt5b, Wrn, Zdhhc12, Zfp182, Zfp473, Zfp711, Zic3, ZNF226, ZNF627,
ZNF778

Down-regulated or lower (300):
Abhd12b, Acap2, Acmsd, Acsl4, Actn4, Acvr1, Adamts18, Adamts6, Adgrg4, Adh7, Adhfe1, Aknad1, Alkbh8, Ambra1, Angel2, Arf6, Arhgap25, Arl15, Arl4a, Armc10, Arpc5, Ascc2, Atp11b, Rad54l, Azin1,
B3galnt1, Bag4, Bcl2l12, Bcl2l2, Bcorl1, Brd3, Btaf1, C14ORF180, C19ORF43, C19ORF47, C19ORF57, C19ORF67, C1ORF35, C20ORF173, C2ORF88, C3ORF38, C5ORF30, C9ORF131, C9ORF85, Cacnb1, Cacng4, Camk1g, Ccdc117, Ccdc127, Ccdc54,
Ccdc86, Cdc20, Cdc34, Cdc73, Cdk5, Celf3, Cetn2, Cetn3, Cmpk1, Cnot1, Cnot6l, Cnot8, Col2a1, Col4a4, Col6a6, Crh, Crim1, Csnk2a1, Ctnna2, Ctnnd1, Ctnnd2, Cxcr1, Dcdc2a, Dhx30, Dhx40,
Dlg3, Dlgap3, Dlgap5, Dydc1, Dzip1l, E2f7, Eaf2, Ebpl, Ech1, Eefsec, Efl1, Egf, Eif2ak1, Eif2s1, Eif4ebp3, Emd, Entrep1, Epm2aip1, Eps8l1, Eri1, Esyt2, Etfdh, Exoc7, Ezh1, Fabp3,
Fabp5, Fam53a, Fance, Fbxl6, Fbxo42, Fcf1, Fgd2, Fgf3, Fis1, Fxyd1, Gabrg3, Galnt7, Gba2, Ghrl, Gimap8, Golga7, Gpr6, Gpr61, Grhl1, Gspt2, Gsx2, Gtf3c5, Hand1, Hao2, Hars2,
Haus1, Hbp1, Hdac9, Heatr1, Hes1, Hey1, Hivep3, Hmgxb3, Hnmt, Homer2, Hrh1, Hrh3, Hsd17b10, Ift57, Il34, Il6ra, Ilkap, Ip6k2, Ipo13, Iqce, ISY1-RAB43, Jmjd8, Kcnmb4, Klhl15, Kmt5c,
Krtcap2, Larp1, Lcor, Lgals12, LGALS9B, Lmo7, LOC100130301, Lrch2, Lrrc14, Lrrc55, Ly6g6c, Maco1, Mageb1, Marco, Matn2, Mcm4, Med10, Med12, Mier2, Mnx1, Morn4, Mpdu1, Mrps23, Mrps31, Mms19,
Mthfr, Mxd3, Myo5b, MZT2A, Nab2, Nans, Ncoa2, Neurl4, Nin, Nmb, Nmt2, Nol3, Nr2f1, Nt5c, Nuak1, Nucb2, Nuf2, Numbl, Obscn, OR1S1, Ormdl3, Osgin1, Otol1, Otulinl, P2ry1,
Paics, Pan3, Pard3, Parp14, Pcdha7, Pcgf6, Pecr, Peli1, Phf21b, Pip5k1b, Pkn2, Plscr4, Plxna2, Pnpla2, Poc1a, Ppfia2, Ppm1m, Ppp1r2, Ppp2ca, Prkab1, Prkch, Prr14, Psmd8, Ptdss2, Ptgs2,
Pyroxd2, Qrich1, Rab22a, Rab3b, Retreg1, Rexo2, Rfc3, Rgs4, Rin2, Riox2, Rnf121, Rpl18a, Rps6kl1, Rtl3, Rtn4rl1, Scara5, Scn11a, Sdk2, Sec16a, Sec63, Sertad2, Sgip1, Sh3kbp1, Shmt1, Rfc1,
Slc35b3, Slc35f4, Slc5a9, Slc68a1, Slc72a1, Slc75a1, Sltm, Spcs2, Srbd1, Srsf11, Ssh2, Ssu72, Surf4, Sytl5, Taf12, Tbck, Tead4, Terf1, Tgfb3, Thnsl2, Thop1, Tipin, Tll2, Tmem196, Tmem247,
Tmem39b, Tmem9b, Tomm6, Tox3, Trpc5, Trpm5, Tsen34, Tssk4, Ttl, Txndc11, Ubxn6, Ucp2, Ufsp1, Uso1, Vps37c, Vps4a, Xirp2, Yap1, Ybx1, Ythdc1, Zbed3, Zfp148, Zfp608, Zmat5, ZNF208
